Gene set: Paraneoplastic Syndromes
Species: Homo sapiens
Database: Enrichr library DisGeNET
Set type: genes associated with a disease
Resource: https://www.disgenet.org

Genes (14):
- CEBPD (CCAAT enhancer binding protein delta)
- PTBP1 (polypyrimidine tract binding protein 1)
- PNO1 (partner of NOB1 homolog)
- DPYSL5 (dihydropyrimidinase like 5)
- PHEX (phosphate regulating endopeptidase X-linked)
- PTHLH (parathyroid hormone like hormone)
- RBMS3 (RNA binding motif single stranded interacting protein 3)
- ERBB2 (erb-b2 receptor tyrosine kinase 2)
- TRPM1 (transient receptor potential cation channel subfamily M member 1)
- EPO (erythropoietin)
- PTH (parathyroid hormone)
- SRRM2 (serine/arginine repetitive matrix 2)
- IL6 (interleukin 6)
- EGF (epidermal growth factor)
